RNF216 (Homo sapiens): relations recorded in curated interaction databases

RNF216 interacts with ACTA2 (BioGRID) [PMID 33961781]; AGFG1 (HPRD) [PMID 11854271]; ARC (BioGRID) [PMID 24945773, 27995769]; BECN1 (BioGRID) [PMID 25484083, 29361549]; BRCA1 (BioGRID) [PMID 22990118]; CAPN15 (IntAct/BioGRID) [PMID 32296183]; COP1 (BioGRID) [PMID 37689310]; DYRK1A (IntAct) [PMID 35914814]; ENTREP1 (IntAct) [PMID 34927784]; FAM168A (IntAct/BioGRID) [PMID 32296183]; FLNB (BioGRID) [PMID 34247365]; KHNYN (IntAct) [PMID 32296183]; KIR2DL4 (BioGRID) [PMID 21270397]; MAPK1 (BioGRID) [PMID 31087003]; MORC3 (IntAct/BioGRID) [PMID 32296183]; MOV10 (BioGRID) [PMID 22658674]; MTURN (IntAct) [PMID 32296183]; NXF1 (BioGRID) [PMID 22658674]; OPTN (IntAct/BioGRID) [PMID 32296183]; PLEKHN1 (IntAct) [PMID 29433439]; PRKACB (BioGRID) [PMID 33724554]; RIPK1 (BioGRID/HPRD) [PMID 11854271, 16968706, 27995769]; RNF11 (BIND/IntAct/BioGRID) [PMID 15231748]; RNF4 (BioGRID) [PMID 29180619]; RRAD (BioGRID) [PMID 33961781].
RNF216 interacts with SUMO2 (BioGRID) [PMID 31087003]; TICAM1 (BioGRID) [PMID 16968706]; TIRAP (BioGRID) [PMID 16968706]; TLE3 (BioGRID) [PMID 37689310]; TLR3 (BioGRID/HPRD) [PMID 15107846]; TLR4 (BioGRID/HPRD) [PMID 15107846, 29740218]; TLR5 (BioGRID/HPRD) [PMID 15107846]; TLR9 (BioGRID/HPRD) [PMID 15107846]; TNFAIP3 (IntAct/BioGRID) [PMID 32296183]; TRAF3 (BioGRID) [PMID 19893624, 27026194]; TRIM25 (BioGRID) [PMID 29117863]; UBAC1 (IntAct/BioGRID) [PMID 32296183]; UBASH3A (IntAct/BioGRID) [PMID 32296183]; UBASH3B (IntAct/BioGRID) [PMID 32296183]; UBC (BioGRID) [PMID 31087003]; UBE2C (BioGRID) [PMID 15107846]; UBE2D1 (BioGRID) [PMID 29311602, 31087003]; UBE2D2 (BioGRID) [PMID 29643511, 31087003]; UBE2D3 (BioGRID) [PMID 27026194, 31087003]; UBE2D4 (BioGRID) [PMID 31087003]; UBE2H (BioGRID) [PMID 15107846]; UBE2L3 (IntAct/BioGRID/HPRD) [PMID 15107846, 29311602, 29643511, 31087003, 32296183]; UBE2L6 (IntAct/BioGRID/HPRD) [PMID 15107846, 32296183]; USP5 (IntAct/BioGRID) [PMID 32296183]; VIRMA (BioGRID) [PMID 29507755].
RNF216 interacts with XPO1 (BioGRID) [PMID 26673895]; YOD1 (IntAct/BioGRID) [PMID 32296183]; ZFAND2A (IntAct/BioGRID) [PMID 32296183].